SOX17 human tf ARCHS4 coexpression
Homo sapiens, Enrichr library ARCHS4 TFs Coexp

Set type: genes whose expression correlates most with the named gene across public RNA-seq samples
Resource: http://amp.pharm.mssm.edu/archs4

Genes (299):
AC007229.3, AC090498.1, AC255361.1, ACOX3, ACTG1P21, ACVRL1, ADAM19, ADCY4, ADGRF5, ADGRL2, ADGRL4, AFAP1L1, AGL, AL513122.2, AL590762.7, ALPK3, AMOTL2, AP1S2, APCDD1, APLN, APLNR, APLP2, APOLD1, ARHGAP29, ARHGAP42,
ARHGEF15, ARHGEF17, ARL4D, ARSL, ATP11A, ATP6V1B1, B4GALT4, BCAM, BCL6B, BMP2, BMP6, BMX, BPNT2, C1QTNF5, C2CD4B, CACNA2D2, CALCR, CALCRL, CASKIN2, CCKBR, CCM2L, CCN2, CD93, CDH2, CDH5,
CDK2AP1, CER1, CLDN16, CLDN5, CLEC14A, COL18A1, COL23A1, COL4A1, COL4A2, COL4A6, COL5A2, COL9A2, COLEC12, CRIPTO, CTC-308K20.3, CTD-2135J3.4, CTSV, CYP26A1, CYYR1, DACT2, DAZL, DCHS1, DIO3, DIPK2B, DLC1,
DLL4, DLX5, DOCK6, DOCK9, ECE1, ECSCR, EDN1, EFEMP1, EFNB2, EGFL7, EMCN, ENTREP2, EOGT, EOMES, EPB41L2, EPHA2, EPHB4, ESAM, ESM1, EXOC3L1, FAM162B, FAM184A, FAM20A, FAM43A, FAM89A,
FBLIM1, FBN3, FERMT2, FGD5, FGD6, FLNB, FLT1, FLT4, FOXQ1, FSCN1, FST, FZD4, FZD5, FZD7, FZD8, GALNT1, GATA4, GATA6, GJA1, GJA4, GNG11, GPC4, GPIHBP1, GRPR, GSC,
GTF2IP4, GYG2, HAPLN1, HAS2, HDAC7, HHIP, HS3ST6, HS6ST1, HSP90B1, HSPA12B, HSPA1A, HSPA2, HSPG2, HTR1B, HYAL2, IDH1, IGFBP7, ITGA5, ITGA9, ITGAV, ITM2A, JAG2, JCAD, JUN, KANK3,
KCNG1, KCNK12, KDR, KIF26A, KIT, KLF8, LAMA4, LAMB1, LAPTM4A, LAPTM4B, LATS2, LDB2, LEFTY1, LEFTY2, LGR5, LIFR, LRIG3, LRRC3, LRRC32, LYVE1, MAGEB17, MANEA, MCAM, MCC, MEOX1,
MEPE, MEX3D, MGST2, MIXL1, MMP15, MMP28, MMRN2, MYCT1, MYL12BP1, MYO1B, N4BP3, NALF2, NANOS3, NECTIN2, NODAL, NOS3, NOTCH4, NPPB, NPR1, NRP2, NUDT4, NXN, P3H2, PABPC4L, PALD1,
PALMD, PCDH1, PCDH10, PCDH12, PDGFB, PDPN, PEAR1, PECAM1, PGF, PLVAP, PLXNA2, PLXND1, PODXL, PRAG1, PRDM1, PRKCI, PSKH2, PTGR1, PTPN12, PTPRB, PTPRM, PXDN, RAB17, RAMP2, RAPGEF3,
RASIP1, RASL12, RASSF10, RBPMS, RBPMS2, RDX, RGCC, RHOB, RHOBTB3, ROBO4, ROR2, RP1-99E18.2, RP11-182I10.2, RP11-305B6.1, RP11-365D23.4, RP11-578F21.3, RP11-758I14.3, RP4-775C13.1, RPL21P47, RPRM, RYK, S100A13, SASH1, SCML2P1, SELENON,
SEMA3F, SEMA3G, SEPTIN10, SERPINB9, SERPINH1, SGK1, SHANK3, SHE, SIPA1L2, SLC2A3, SLC35G3, SLC45A4, SLCO2A1, SMAD6, SOX18, SOX7, SPCS3, SPRY4, STT3B, TCEAL9, TDRD10, TEAD2, TEAD4, TEK, TGFBR2,
THSD1, TIE1, TJP1, TLX3, TNN, TNS2, TP53I11, TRABD2B, TRIP10, TSPAN12, TSPAN14, TSPAN9, UNC5B, VANGL1, VCP, VN1R87P, VRTN, VWF, VWFP1, WWC2, WWTR1, YES1, YPEL2, ZIC3
